# membrane coat

Organism: Drosophila melanogaster
Source: Gene Ontology annotations
Aspect: cellular component
Evidence codes: IEA electronic annotation

Any of several different proteinaceous coats that can associate with membranes. Membrane coats include those formed by clathrin plus an adaptor complex, the COPI and COPII complexes, and possibly others. They are found associated with membranes on many vesicles as well as other membrane features such as pits and perhaps tubules.

Genes annotated directly: part of, IEA (12):
- betaCOP (Coat Protein (coatomer) beta)
- gammaCOP (Coat Protein (coatomer) gamma)
- AP-2alpha (Adaptor Protein complex 2, alpha subunit)
- or (orange)
- g (garnet)
- beta'COP (Coat Protein (coatomer) beta')
- AP-1gamma (Adaptor Protein complex 1, gamma subunit)
- AP-1-2beta (Adaptor Protein complex 1/2, beta subunit)
- AP-1sigma (Adaptor Protein complex 1, sigma subunit)
- rb (ruby)
- AP-2sigma (Adaptor Protein complex 2, sigma subunit)
- alphaCOP (Coat Protein (coatomer) alpha)

Further genes annotated to more specific terms (24):
Afti, AP-1mu, AP-2mu, Arf1, CG5946, CG8176, CG9132, Chc, Clc, cm, deltaCOP, Eps-15, epsilonCOP, lqf, lqfR, Sar1, Sec13, Sec23, Sec24AB, Sec24CD, Sec31, stnB, VAChT, zetaCOP

Identifier: GO:0030117
Parent terms: is a membrane protein complex; part of cytoplasm; part of coated membrane
Child terms with annotated genes: clathrin coat (19); AP-type membrane coat adaptor complex (16); vesicle coat (30)
